# LDHD

Organism: Homo sapiens
Source: miEAA, NPInter mature

microRNAs (25):
hsa-miR-122-3p, hsa-miR-1253, hsa-miR-1275, hsa-miR-132-3p, hsa-miR-1909-3p, hsa-miR-302a-3p, hsa-miR-302b-3p, hsa-miR-302c-3p, hsa-miR-302d-3p, hsa-miR-302e, hsa-miR-3179, hsa-miR-3180-3p, hsa-miR-372-3p, hsa-miR-373-3p, hsa-miR-4265, hsa-miR-4271, hsa-miR-4296, hsa-miR-4322, hsa-miR-520a-3p, hsa-miR-520b-3p, hsa-miR-520c-3p, hsa-miR-520d-3p, hsa-miR-520e-3p, hsa-miR-873-5p, hsa-miR-96-3p
